Organism: Homo sapiens
Source: Enrichr library BioPlex 2017
Set type: proteins that physically interact with the named protein or belong to its complex
Resource: http://bioplex.hms.harvard.edu/

Genes (12):
CD44 CD96 CRHBP DCP2 HTR3A INSL5 KERA PRKCZ RETN SCCPDH TMX1 VWCE

Gene set: SQSTM1
